Organism: Homo sapiens
Source: CellMarker 2.0
Tissue: Skin
Condition: normal

Marker genes (5):
- PDGFRB (platelet derived growth factor receptor beta): experiment (PMID 33958582)
- COL1A1 (collagen type I alpha 1 chain): experiment (PMID 33958582)
- PRRX1 (paired related homeobox 1): experiment (PMID 32494013)
- LUM (lumican): experiment (PMID 33958582)
- TWIST2 (twist family bHLH transcription factor 2): experiment (PMID 32494013)

Cell type: Mesenchymal cell, Skin
Cell Ontology: CL:0008019
Papers: Hair-bearing human skin generated entirely from pluripotent stem cells. Nature 2020 (PMID 32494013) | Single cell transcriptional zonation of human psoriasis skin identifies an alternative immunoregulatory axis conducted by skin resident cells. Cell death & disease 2021 (PMID 33958582)
